transition
Homo sapiens, Harmonizome dataset GeneRIF Biological Term Annotations

Set type: biological term
Association: gene-biological term associations from literature-supported statements describing functions of genes
Measurement: association by literature curation

Genes (1052):
MEN1, ASTL, ARF1, MAD2L2, FANK1, GAB2, NEWENTRY, DYRK2, TOX4, MIR9-1, ERVW-1, AVPR1A, APC, AHRR, POLR2A, ITGA4, MIR100, APOA1, F3, VWCE, PNP, SKIL, BAG3, FHOD1, STATH,
CDK5, MAEL, TLR9, CAMK1, TBX2, MAP3K1, ESRP1, RBM5, ZEB2, TMEM14A, ANK2, RPS3, FN1, LCAT, INS, TF, WDR82, IDH2, MAD1L1, SEMA4C, AHR, C1QTNF3, SSX2IP, CEP290, YARS1,
B2M, WWTR1, DPP4, PTPN1, TMPRSS2, SULF1, BMP2, UBTF, PHB1, SNX8, CXCL13, EIF2S1, SLC22A3, F2R, KLRA1P, WNT5A, CSNK2A1, PLA2G6, CDX2, SOX2, PHLDA1, CXCL8, CYP19A1, SMARCA2, THBD,
CLDN1, DNM1, PCMT1, TOPBP1, PPP1R10, TTR, EGLN3, RBP2, FLNA, ITGA3, MMP9, PPP1CC, B9D2, F11, MIR23A, TSC2, KDM5B, LATS1, TRIM33, SELENOW, CLCN3, SRI, HPX, FBP1, STK11,
SACK1H, NCOA3, CTSK, PRKACA, MIR487B, ORC2, SLC2A1, MIR224, AGR2, SKA3, TGFBI, SERPINB2, RGS5, GSN, KAT5, ST3GAL5, MIR200C, MIR27A, F10, MYOD1, SIRT3, CDKL3, PPARGC1B, ANO1, DEFB1,
MAD2L1, FASLG, CIT, KRT14, AGER, SPRY2, CRIPTO, PKN1, CD63, SRC, EPAS1, COL7A1, GJA8, MIR181A1, CYBB, MIR10B, TRPC6, TSPY1, FBXO11, PRSS3P2, MSN, MIR34C, MCAM, TCF4, PTP4A3,
HPSE, ELF5, MIR506, CCN3, CHEK1, ANPEP, NFKBIA, GLI1, MRTFB, AURKB, BCL2L1, LARS1, IRF8, MIR17, CDH4, AGO2, IL4, CCR5, TP53, CDC6, PINX1, AXIN1, HSPA1A, TTK, ACR,
TERT, VCP, HDGF, BIRC7, DDX5, CCNB2, DDR2, CDK20, NAMPT, ESRRG, BMP7, MPL, PRKCI, CSK, GLRA1, KCNN4, MCOLN1, POLB, GLYAT, GJB1, AJUBA, BMP6, KIDINS220, CAT, NDRG1,
TBXT, PTGS2, STIM1, RPL12, POU2F1, MIR490, SMN1, FGF1, FGG, CDK6, MBD1, TERC, CDC25B, TFAP4, CUX1, TYMP, GRIN2B, CFTR, MTOR, DIABLO, CDH1, MIR489, MGAT3, DYNLL1, PPP4C,
PIK3CB, MDM4, LPCAT1, LYPD3, KRT7, CAMK1D, CHRNA3, CCNE1, NUDT1, CYBA, KLK3, G6PC3, EPHB3, MIR216A, UCHL5, MIR106A, UHRF2, NES, FGFR4, CCNC, MIR34A, SALL2, SLC6A4, FGF2, BRIP1,
HSPA4, BMPR1A, POU5F1, MIR200B, IRS1, OCLN, APAF1, SET, RNASE1, FOXA1, NFIC, COX4I1, SALL1, SDC2, FZR1, LALBA, MYOC, PIAS4, HCFC1, KDM1A, MIR149, MIIP, MDM2, PDPN, DEL22Q11.2,
MT-TL1, MIR193A, SOX10, TNP1, DAB2, KCNQ1, ACKR2, HMGA1, RAB5A, FOXC1, LIF, CFAP251, MIR21, NPHP1, PCLAF, RET, MIR15B, HMOX1, CIP2A, EPHB2, TLCD3A, LCN2, TGFBR3, CYGB, CHM,
NBN, KCNJ11, IL7, QPCT, PHF8, PSCA, CXCR4, ETV4, PTPRZ1, NEK6, PROX1, HRAS, TP73, MMP14, DSC2, MARVELD3, ITGB2, CCND2, TGFA, TPM2, IFT88, MIR302A, ANG, MT-TS1, MIR182,
MYCN, KL, DUOXA2, GOLPH3, MIR30C1, FH, SCUBE3, ERBB3, EED, LIPH, MT-ND1, WNT1, PTPRC, SFTPC, PAX3, GSTT1, CRYBB2, CEMIP, TP63, MIR675, UHRF1, SRPX2, TBK1, MAPK14, MSX2,
PARP1, PIM1, KIT, RTN4, LMBR1, XRCC5, SIRT4, ILK, NOTCH1, AMH, SCRIB, RGCC, BMP4, EPCAM, GLP1R, SRGAP2, FXN, CHFR, HECW2, HOXA10, C3, CAV1, MRTFA, CDC25A, FOXM1,
HDAC1, GFAP, CXCL5, SLC16A1, KCNA5, SOX4, CCN5, UCHL3, TBCB, SNX1, ZNF217, TNFRSF9, HOXB9, CLCN5, CDH11, B9D1, MIR491, SPP1, RHOC, CALCA, MT-TI, FSCN2, E2F6, AXIN2, SMN2,
PPP1CA, TGFBR2, PAX9, MIR137, FUS, MYC, CRYGC, RPS6KA1, MIR98, SMARCD3, ROR2, CRH, PLK1, VIM, NME1, POPDC1, CDK2, HES1, EP300, NPEPPS, CXCL1, ENAH, FOXQ1, CTDSP1, TXNIP,
CASP8, PLXND1, STAT5A, PADI4, SERPINE1, MIR208A, CEND1, PKP3, ITGA5, ZBTB33, DKK1, MIR148A, NR4A1, ACOT11, MIR424, DNAJB6, PPARA, CDK4, E2F1, CAPN3, EIF5A2, CTLA4, MIR15A, UGDH, SNAI1,
PPP1CB, BMI1, PLK3, BRF2, IL6, CHRNA5, MIR200A, ICAM1, HPGD, PTN, CKS2, MIR33A, KLK6, CASR, DPP3, WNT2, HBEGF, MYO6, MIR124-1, RAC3, SHC1, EPO, LOXL2, MIR203A, MIR153-2,
WNT3A, TCF3, MAPT, IGFBP3, HOXB7, CREBBP, SIX1, PAH, PTTG2, CCS, BLVRB, TOP2A, IL1B, LAMC2, SMAD3, TTN, BUB1B, HTRA1, ADAMTS1, LGALS9, RB1, FZD2, BRCA1, SLC25A4, EIF2AK3,
PAX6, MSI2, MUC1, BATF2, TLR4, HMGB1, SNW1, TXN2, NEK1, AHCY, ERBIN, RNF111, CANT1, TGFBR1, MYH9, DDX3X, WEE1, FSCN1, BCL2L13, SMAD2, CA2, STIL, BRAF, GPI, SCN1B,
PTTG1, GJA3, AQP3, CSNK2B, MIR153-1, DCD, CDH2, EZH2, IL6R, TAB1, PAX5, H3-4, SMURF2, NPM3, HDAC6, PCGF2, ATP2A2, CDK2AP2, MAPK1, ADAR, RDX, SH3GLB1, ITGAL, HEXB, ZAR1,
SFN, TWNK, CDKN2B, TBP, PCSK1, IL1R1, MMP7, NPAT, DEFB4A, STAT5B, PTK6, SIRT1, CCND1, TRPM8, NOX1, NUP153, MT-CYB, ESRRB, CDC42, PRRX1, IQSEC1, SHBG, USP44, CRYAA, SP1,
CDC25C, KHDRBS1, MAPK3, SIM2, PAK1, NOTCH2, MAP2, CYCS, ADAM17, RGS2, RUNX2, HEBP2, TOP1, AGT, POLK, CXCL16, NFKB1, F11R, YWHAE, UMPS, KITLG, MIR639, KLF8, DIAPH1, SRD5A2,
GTF2B, AAAS, WNT5B, AURKA, MDK, GSK3B, CRYAB, BCL2, TLE1, ITGB3, EDN1, NEDD9, CHUK, TFF1, NCSTN, IFNG, ABCB1, SLC5A5, SLC39A6, SEMA3E, CD28, GRK2, EIF3I, ABCG2, TGFB1,
ATR, TRPS1, CLDN4, SNX4, CTSZ, PRKCA, CAPRIN1, MMP1, SNAI2, PLAUR, LEP, TM4SF5, ROCK1, HSPB1, SPON2, EIF2AK2, BCAS2, ZBP1, PIK3CA, NR3C1, CDKN2A, LMTK2, L1CAM, TJP1, MIR589,
NBR1, GLIPR2, RAB1A, DRD1, HS3ST3B1, RAB25, DICER1, PGR, SLC6A1, BCL2L12, CYC1, STEAP3, TAP1, ANXA1, TWIST1, MSTN, CDK1, MARK4, CCNA1, RNF7, UCP3, ID3, S100A2, CCP110, JAK1,
SCUBE2, PPIE, H19, ACTC1, CCN2, WNT10B, HIF1A, ID1, CHRNB4, ERP29, PPARG, TOP1MT, SNAI3, TCIM, MAGI2, HNRNPA1, BAX, EPHA2, FOSL1, GDF15, FRA6E, CD44, CKMT1B, ZFYVE9, ITGA1,
SP3, MPZ, MIR638, DCC, FHL2, MIR124-3, DSPP, FASN, MST1R, LTBP1, PTHLH, KRT9, MIR423, SKP2, PLS3, HS6ST2, ALB, DNAJA3, APTX, MIR30C2, BORA, FBXL12, SYT13, G3BP1, RBM28,
RAF1, FSHR, NOX4, TSPO, SIK2, MAGEC2, LAMA5, ESR2, DLX4, KRAS, CREG1, MT-ND5, EXOC7, NRP2, GGNBP2, SDC1, MIR134, LRP6, GJA1, STK26, SPHK1, MYB, PTBP1, MIR205, PRKAA1,
TNP2, WNT4, RPSA, BCHE, RAC1, DUOX2, PTPN11, LZTS2, LGALS1, FST, KDM4B, BIRC5, CCL2, MIR612, THRB, RGS3, TACC3, TIMP3, CXCL14, SOD2, APP, NAT1, MMP2, KLF4, ITGAV,
FBXO43, IDH1, PDE4A, KMT2A, CAV3, MIR141, PRKCE, MED26, EFEMP1, CDT1, HMGA2, CCN6, FMR1, SHH, MIR194-1, PRKCZ, PKD1, NTRK2, CLIC1, TSC1, NOS3, ITGB1, WTAP, MMP20, STK35,
RBM39, YWHAZ, ZNF746, ARF6, GNL3, FLT1, MMP3, KNSTRN, FKBP15, NOS2, F8, AKT1, BGLAP, MAPK8, FGF9, CBLB, EGF, BOP1, GNRHR, ST6GAL1, PAWR, HOOK1, CYP2D6, GTF2H2, HAUS1,
KLF6, PCDHGC3, CNR1, AKT2, MUC4, FGFR1, STAR, GDF9, RELA, CTSH, IHH, TBX3, GADD45G, SERPINF2, NR0B1, PRKCQ, NR3C1P1, PRDX1, TRRAP, CDC20, LIMS1, TMEM237, DAOA, MTHFR, EGR1,
AXL, SPRR2A, SCAI, KDM6B, ERGIC3, TGM2, SPINK1, OPRM1, GMNN, CDH13, CKMT1A, MAPKAP1, ABCA12, KCNT1, PRNP, AICDA, RLBP1, JAK2, VEGFA, FBXW7, JAK3, CYP1A1, OGA, ANO2, SNCA,
SDHAF2, BCL2L15, MIR154, COMT, IRF6, MIF, LAMA1, SATB1, HSPA5, CLOCK, CXCL12, NIPA1, TIAM1, CCNB1, MTDH, MIR363, VKORC1, NKX2-1, LMX1B, ERBB2, PRSS8, FOXG1, DYNLT1, CD24, CADPS,
CHEK2, LIMA1, HPRT1, HNF4A, ZEB1, AR, BTRC, KRT19, PIN1, INHA, WT1, CTNND1, NUDT5, CBR1, FKBP1A, KDM4A, CDKN1A, TIMP2, SKAP1, CDK3, MAP3K7, EGFR, F2, STAT3, PGRMC1,
CTNNBIP1, POSTN, ATM, CASP3, KCNH1, PTEN, RAP1GAP, MTA1, MIR204, PPID, NTN1, ADA2, HCRT, CLU, NCK2, RUNX1, MSLN, IGF1R, MIR129-1, STX1A, INHBB, MIR494, RAD51, MARK3, PARVA,
MIR655, MIR1-1, PDCD1LG2, CYP3A4, MIR20A, KDM3A, MIR191, MKS1, TPM1, CD9, BIRC2, MAP2K1, ERG, ID2, CDKN1B, TMEM231, ESR1, PCBP2, RHOA, KMT5A, GATA3, PTK2, SENP8, MIR146B, CDKN1C,
C19orf33, MOS, YAP1, VDR, PRKCG, SLC40A1, MET, KIF11, NF1, RLN1, RIOK2, IGF1, GLRX, RASA3, AQP4, PPIL1, MIR30A, GREM1, ITGA6, MIR300, LYN, ADAM12, TWIST2, SFMBT1, PEBP1,
EZR, LOX, BACE1, IL17A, PROM1, CEBPA, NRG1, SMAD4, MUC16, AGTR2, YBX1, PITPNM3, AMACR, TNF, ITGA2B, MDC1, TGFB2, MIR106B, RBBP8, IL22, DCK, CCL18, ETS1, MYD88, TRIM62,
MFN2, MIR221, AREG, SMAD7, CEP162, MIR129-2, TERF1, IL10, AEBP1, TAP2, SHOX2, HGF, PRDX6, MIR124-2, CTNNB1, MIR429, MIR222, ALPK2, TDP1, PPARGC1A, PCDH9, CCN1, MIRLET7A1, LTB4R2, NSD2,
SMARCA4, HBB
